Organism: Homo sapiens
Source: CellMarker 2.0
Tissue: Amniotic membrane
Condition: normal

Marker genes (1):
- Vimentin: experiment (PMID 28346794)

Cell type: Stromal cell, Amniotic membrane
Cell Ontology: CL:0000499
Papers: Comparative Study of Xenobiotic-Free Media for the Cultivation of Human Limbal Epithelial Stem/Progenitor Cells. Tissue engineering. Part C, Methods 2017 (PMID 28346794)
